Organism: Aspergillus nidulans FGSC A4
Source: Gene Ontology annotations
Aspect: biological process
Evidence codes: IBA biological aspect of ancestor; IEA electronic annotation

Genes annotated directly (1):
- ANIA_07721 (translocon subunit SEC61): involved in, IBA; IEA

Genes annotated directly: involved in, IBA (4):
- ANIA_00417 (protein sec61)
- hsp70 (molecular chaperone Hsp70)
- ANIA_08246 (signal recognition protein srpA)
- ANIA_04580 (signal recognition particle 14 kDa protein)

GO term: SRP-dependent cotranslational protein targeting to membrane, translocation
The process during cotranslational membrane targeting wherein proteins move across a membrane. SRP and its receptor initiate the transfer of the nascent chain across the endoplasmic reticulum (ER) membrane; they then dissociate from the chain, which is transferred to a set of transmembrane proteins, collectively called the translocon. Once the nascent chain translocon complex is assembled, the elongating chain passes directly from the large ribosomal subunit into the centers of the translocon, a protein-lined channel within the membrane. The growing chain is never exposed to the cytosol and does not fold until it reaches the ER lumen.
Identifier: GO:0006616
Synonyms: SRP-dependent cotranslational membrane targeting, translocation; SRP-dependent cotranslational protein-membrane targeting, translocation; translocation during SRP-dependent cotranslational protein targeting to membrane
Parent terms: is a intracellular protein transmembrane transport; part of SRP-dependent cotranslational protein targeting to membrane
